Organism: Homo sapiens
Source: Enrichr library PanglaoDB Augmented 2021
Set type: marker genes of a cell type
Resource: https://panglaodb.se/

Genes (143):
SELPLG, ITGAM, MATK, S100A12, PRAM1, GATA1, GP9, C1orf162, CYTH4, IL6, CD300LF, IL18RAP, LRRC25, GP5, CEACAM3, ADGRE3, FGR, SPI1, TREML1, MPEG1, NKG7, DPEP2, CD300A, PILRA, SLAMF1,
S1PR4, S100A9, CST7, CSF2RB, LRP1, GAPT, NFATC1, NCF1B, FCN1, CD300E, ACHE, VWF, DOK2, MCEMP1, PF4, FCER1G, LILRA3, F13A1, MYO1F, TYROBP, VNN2, KIF5B, CD300C, CIB1, PARVG,
CLEC12A, WAS, GP1BA, ITGB2, SIGLEC7, ITGB3, TLR8, RNASE6, CD300LB, FCGR3B, IL2RA, PSTPIP1, LCP2, TBXAS1, PECAM1, SPON2, AQP9, BIN2, CD9, FERMT3, TNFRSF1B, FLI1, TSPAN9, HCST, P2RX1,
APOBR, TIPE2, NCF4, NCF1, LILRA5, TAGAP, MPL, LILRB2, ITGA2B, FPR1, CXCR2P1, NCF1C, AOAH, CFP, PLK3, ALOX12, TLR9, ITGAX, NFAM1, CXCR1, SASH3, SIGLEC9, SELP, GNLY, IL21R,
PTCRA, S100A8, CSF3R, PLEK, C11orf21, LAT, FPR2, MNDA, CXCR4, LILRA1, GIMAP1, MRTFB, RASGRP4, LILRB3, CEACAM4, AIF1, SYP, HK3, TSPAN32, GMFG, PDE6B, SIGLEC5, PPARG, LST1, HCK,
CD244, C5AR1, FCGR3A, VEGFA, GATA2, EPOR, PROX1, RGS18, TREM1, JAML, CXCR2, MAFG, SNX20, PPBP, SLC11A1, ARHGAP9, TGFB1, PIK3R6

Set: Megakaryocytes
